protein serine/threonine kinase activity (GO:0004674)
Danio rerio, FishEnrichr library GO Molecular Function 2018

Set type: genes annotated to a Gene Ontology molecular function

Genes (397):
aak1a, aak1b, akt2, akt2l, akt3a, akt3b, araf, aurka, aurkb, bmp2k, braf, brsk2a, brsk2b, bsk146, cab39, cab39l, cab39l1, camk1a, camk1b, camk1da, camk1db, camk1ga, camk1gb, camk2a, camk2b1,
camk2d1, camk2d2, camk2g1, camk2g2, camk4, camkva, camkvb, camkvl, cdc7, cdk1, cdk10, cdk11b, cdk12, cdk13, cdk14, cdk15, cdk16, cdk19, cdk2, cdk20, cdk21, cdk4, cdk5, cdk6, cdk7,
cdk8, cdk9, cdkl1, cdkl5, chek1, chek2, chuk, csnk1a1, csnk1da, csnk1db, csnk1e, csnk1g1, csnk1g2a, csnk1g2b, dapk1, dapk3, dclk2a, eif2ak1, eif2ak2, eif2ak3, ercc2, ercc3, fam20ca, fam20cb, gtf2h1,
gtf2h3, gtf2h4, hunk, ikbkb, ikbke, ilk, irak1, irak3, lats1, lats2, limk1a, limk1b, limk2, LOC100333446, LOC101882006, LOC101883541, LOC568866, LOC795526, LOC795735, LOC796099, mak, map2k1, map2k2a, map2k2b, map2k4a,
map2k4b, map2k5, map2k6, map2k7, map3k1, map3k10, map3k12, map3k14a, map3k19, map3k2, map3k20a, map3k21, map3k22, map3k3, map3k4, map3k8, map3k9, map4k2, map4k3a, map4k3b, map4k4, map4k5, map4k6, mapkapk2a, mapkapk2b,
mapkapk3, mapkapk5, mark2a, mark2b, mark3a, mark3b, mark4a, mast1a, mast2, mast3b, mastl, melk, mink1, mknk1, mknk2a, mknk2b, mylk2, mylk3, mylk4a, mylk4b, mylk5, nek12, nek4, nim1ka, nrbp1,
nrbp2a, nrbp2b, nuak1a, nuak1b, nuak2, oxsr1a, oxsr1b, pak1, pak2a, pak2b, pak4, pak6b, pask, pdpk1a, pdpk1b, phkg1a, phkg1b, phkg2, pik3r4, pim1, pim2, pim3, pimr105, pimr106, pimr108,
pimr109, pimr110, pimr112, pimr113, pimr115, pimr117, pimr118, pimr119, pimr120, pimr123, pimr124, pimr127, pimr128, pimr129, pimr130, pimr131, pimr132, pimr133, pimr134, pimr135, pimr136, pimr138, pimr139, pimr140, pimr141,
pimr142, pimr144, pimr145, pimr146, pimr147, pimr148, pimr150, pimr151, pimr152, pimr153, pimr154, pimr156, pimr158, pimr159, pimr164, pimr165, pimr166, pimr167, pimr168, pimr169, pimr175, pimr177, pimr179, pimr186, pimr187,
pimr188, pimr191, pimr196, pimr197, pimr201, pimr209, pimr212, pimr214, pimr46, pimr47, pimr48, pimr50, pimr51, pimr53, pimr54, pimr55, pimr56, pimr58, pimr59, pimr60, pimr62, pimr63, pimr64, pimr65, pimr66,
pimr67, pimr68, pimr69, pimr70, pimr75, pimr76, pimr78, pimr79, pimr80, pimr81, pimr82, pimr83, pimr85, pimr88, pimr92, pimr93, pimr95, pink1, pkn1a, pkn1b, pkn2, pkn2b, pkn3, pkz, plk4,
pnck, prkaa1, prkab1a, prkab1b, prkcaa, prkcba, prkcbb, prkcda, prkcdb, prkcea, prkceb, prkcg, prkcha, prkchb, prkci, prkcq, prkcz, prpf4ba, prpf4bb, raf1a, raf1b, riok3, ripk1l, ripk2, rps6ka1,
rps6ka2, rps6ka3a, rps6ka3b, rps6ka4, rps6ka5, rps6kal, rps6kb1a, rps6kb1b, runx1t1, sbk3, sgk1, sgk2a, sgk2b, sgk3, si:ch1073-526c11, si:ch211-122l14, si:ch211-160d20, si:ch211-165a10, si:ch211-171h4, si:ch211-183d21, si:ch211-195b13, si:ch211-202m22, si:ch211-220i18, si:ch211-22d5, si:ch211-255p10,
si:ch211-45c16, si:ch211-57m13, si:ch73-374l24, si:ch73-60h1, si:dkey-166c18, si:dkey-16p21, si:dkey-248f6, si:dkey-31m14, si:dkey-40m6, si:dkey-58b18, si:dkey-58i8, si:dkey-80c24, si:dkey-81j8, si:dkey-8e10, si:dkey-93l1, si:dkeyp-26a9, si:zfos-2326c3, sik1, sik2a, sik2b, sik3, slka, slkb, snrka, snrkb,
srpk1a, srpk1b, srpk2, srpk3, stk10, stk11, stk17a, stk17al, stk17b, stk24a, stk24b, stk25a, stk25b, stk26, stk3, stk32a, stk33, stk38a, stk38b, stk38l, strada, stradb, taok1a, taok1b, taok2a,
taok2b, taok3a, tbk1, tnika, tnikb, tp53rk, tssk6, ttbk1a, ttbk1b, ttbk2a, ttbk2b, uhmk1, ulk1b, ulk2, unm_sa1261, vrk1, vrk2, vrk3, wnk1a, wnk1b, wnk2, wnk4b
